Organism: Mus musculus
Source: Enrichr library CellMarker 2024
Set type: marker genes of a cell type
Resource: http://bio-bigdata.hrbmu.edu.cn/CellMarker/

Genes (15):
Agt, Cidec, Cxcl12, Dgat2, Esm1, Fabp4, Gdpd2, Il1rn, Kng1, Lep, Lepr, Plin1, Pnpla2, Pparg, Lcp1

Gene set: Adipocyte Adipose Tissue Mouse
